MP_OSTEOARTHRITIS
Mus musculus, MSigDB 2026.2.Mm, Mammalian Phenotype Ontology

a type of arthritis that results in the breakdown and eventual loss of the articular cartilage of one or more joints

Exact source: MP:0003560

Members (22):
Atp7a, Bgn, Col11a1, Col1a1, Col9a1, Comp, Enpp1, Epyc, Errfi1, Fmod, Hspg2, Hyal1, Lrp3, Ltbp3, Matn3, Mir140, Mmp3, Nid2, Nudt7, Plcg2, Smad3, Tnf
